Organism: Canis lupus familiaris
Source: Gene Ontology annotations
Aspect: biological process
Evidence codes: IEA electronic annotation

Genes annotated directly: involved in, IEA (4):
- AXIN2 (axin 2)
- MSH2 (mutS homolog 2)
- MSH3 (mutS homolog 3)
- TCF7L2 (transcription factor 7 like 2)

Further genes annotated to more specific terms (1):
RMI2

GO term: maintenance of DNA repeat elements
Any process involved in sustaining the fidelity and copy number of DNA repeat elements.
Identifier: GO:0043570
Parent terms: is a DNA metabolic process; is a chromosome organization
Child terms with annotated genes: maintenance of rDNA (1)
